Organism: Pseudomonas aeruginosa PAO1
Source: Gene Ontology annotations
Aspect: molecular function
Evidence codes: IBA biological aspect of ancestor; IEA electronic annotation

Genes annotated directly (1):
- PA4936: enables, IBA; IEA

GO term: rRNA (guanosine-2'-O-ribose)-methyltransferase activity
Catalysis of the reaction: S-adenosyl-L-methionine + rRNA = S-adenosyl-L-homocysteine + rRNA containing 2'-O-methylguanosine.
Identifier: GO:0070039
Synonyms: rRNA (guanosine-2'-O-)-methyltransferase activity
Parent terms: is a rRNA (guanine) methyltransferase activity; is a RNA 2'-O-methyltransferase activity
